Relations of Homo sapiens ZCCHC3 in curated interaction databases, through Pathway Commons

ZCCHC3 interacts with ABT1 (BioGRID) [PMID 33961781]; AGO2 (BioGRID) [PMID 29395067]; AHCY (IntAct) [PMID 28877994]; AP2S1 (BioGRID) [PMID 35831314]; APOBEC3D (IntAct/BioGRID) [PMID 28514442, 33961781]; ATG4B (BioGRID) [PMID 35271311]; BMI1 (IntAct/BioGRID) [PMID 24457600, 34316702]; CALM1 (BioGRID) [PMID 35271311]; CALM2 (BioGRID) [PMID 35271311]; CALM3 (BioGRID) [PMID 35271311]; CAND1 (IntAct/BioGRID) [PMID 21145461]; CAPRIN1 (BioGRID) [PMID 29395067]; CBX6 (BioGRID) [PMID 33961781]; CBX8 (IntAct/BioGRID) [PMID 21282530]; CDX1 (IntAct/BioGRID) [PMID 28514442, 33961781]; CELF1 (BioGRID) [PMID 29395067]; CEP135 (IntAct) [PMID 35709258]; CEP63 (IntAct) [PMID 35709258]; CFAP298 (BioGRID) [PMID 35271311]; CGAS (BioGRID) [PMID 30471916]; CPEB1 (IntAct/BioGRID) [PMID 35140242]; CPEB4 (BioGRID) [PMID 29395067]; CSDE1 (BioGRID) [PMID 29395067]; CTTN (IntAct) [PMID 28877994]; CUL3 (IntAct/BioGRID) [PMID 21145461].
ZCCHC3 interacts with DAZL (BioGRID) [PMID 29395067]; DCAF4 (BioGRID) [PMID 37689310]; DDRGK1 (BioGRID) [PMID 32807901]; DDX3X (BioGRID) [PMID 29395067]; ELAVL1 (BioGRID) [PMID 19322201]; ELAVL2 (IntAct/BioGRID) [PMID 28514442, 33961781]; EPM2AIP1 (BioGRID) [PMID 35831314]; ESR2 (BioGRID) [PMID 29509190]; EXD2 (BioGRID) [PMID 32877691]; EZH2 (BioGRID) [PMID 27634302]; FAM120A (BioGRID) [PMID 29395067, 33961781]; FAU (BioGRID) [PMID 33961781]; FBL (IntAct/BioGRID) [PMID 29568061, 34079125]; FUBP3 (BioGRID) [PMID 29395067]; FZR1 (BioGRID) [PMID 33306668]; GRAMD4 (BioGRID) [PMID 34841685]; GRSF1 (BioGRID) [PMID 29395067, 32877691]; GSPT2 (IntAct/BioGRID) [PMID 28514442, 33961781]; H1-1 (BioGRID) [PMID 26186194, 33961781]; H1-2 (BioGRID) [PMID 33961781]; H1-3 (BioGRID) [PMID 33961781]; H1-4 (BioGRID) [PMID 33961781]; H1-5 (BioGRID) [PMID 33961781]; H2AB2 (BioGRID) [PMID 33961781]; H2AB3 (BioGRID) [PMID 33961781].
ZCCHC3 interacts with H2AC11 (BioGRID) [PMID 33961781]; H2AC13 (BioGRID) [PMID 33961781]; H2AC15 (BioGRID) [PMID 33961781]; H2AC16 (BioGRID) [PMID 33961781]; H2AC17 (BioGRID) [PMID 33961781]; HABP4 (BioGRID) [PMID 28695742]; HBP1 (BioGRID) [PMID 29911972]; HIF1AN (IntAct/BioGRID) [PMID 26972000]; HNRNPA1 (BioGRID) [PMID 26186194, 33961781]; HNRNPC (BioGRID) [PMID 33961781]; HNRNPCL1 (BioGRID) [PMID 33961781]; HNRNPCL2 (BioGRID) [PMID 33961781]; HRAS (BioGRID) [PMID 30442762]; HSPB8 (IntAct/BioGRID) [PMID 32707033]; IFI16 (IntAct/BioGRID) [PMID 25665578, 25693804]; IFIH1 (BioGRID) [PMID 30193849]; IGF2BP1 (BioGRID) [PMID 29395067]; IGF2BP2 (BioGRID) [PMID 29395067]; ILF2 (IntAct/BioGRID) [PMID 26186194, 28514442, 33961781]; KRR1 (BioGRID) [PMID 33961781]; LARP4B (BioGRID) [PMID 29395067, 33961781]; LARP7 (BioGRID) [PMID 29845934, 33961781]; LIN28A (IntAct/BioGRID) [PMID 33961781, 34816099]; LIN28B (BioGRID) [PMID 24778252]; LSM14A (BioGRID) [PMID 29395067].
ZCCHC3 interacts with LYAR (BioGRID) [PMID 33961781]; MAGEB2 (BioGRID) [PMID 33961781]; MAST1 (IntAct/BioGRID) [PMID 32707033]; MEX3B (BioGRID) [PMID 29395067]; MIB1 (BioGRID) [PMID 31462741]; MKRN2 (BioGRID) [PMID 29395067]; MNDA (IntAct/BioGRID) [PMID 25665578]; MOV10 (BioGRID) [PMID 29395067]; MYC (BioGRID) [PMID 35013218]; MYCN (BioGRID) [PMID 35013218]; NANOG (BioGRID) [PMID 26687479]; NAPA (IntAct) [PMID 28877994]; NAPG (IntAct) [PMID 28877994]; NEIL1 (BioGRID) [PMID 33961781]; NIFK (IntAct/BioGRID) [PMID 26186194, 28514442, 33961781]; NOG (BioGRID) [PMID 33961781]; NOP53 (BioGRID) [PMID 33961781]; NR2C2 (BioGRID) [PMID 30463901]; NUP42 (BioGRID) [PMID 33961781]; OASL (BioGRID) [PMID 33961781]; ODF2 (IntAct) [PMID 35709258]; OGT (BioGRID) [PMID 32994395]; PABPC1 (BioGRID) [PMID 29395067]; PABPC5 (BioGRID) [PMID 33961781]; PAIP1 (IntAct/BioGRID) [PMID 26186194, 28514442, 33961781].
ZCCHC3 interacts with PAIP2 (BioGRID) [PMID 29395067]; PAIP2B (BioGRID) [PMID 33961781]; PCNA (IntAct) [PMID 26030842]; PHGDH (IntAct) [PMID 28877994]; PLEKHA7 (IntAct) [PMID 28877994]; PRKN (BioGRID) [PMID 35509820]; PRMT1 (BioGRID) [PMID 34728620]; PRNP (BioGRID) [PMID 36543142]; PRR11 (BioGRID) [PMID 26186194]; PRR3 (BioGRID) [PMID 33961781]; PRRC2A (BioGRID) [PMID 29395067]; PUM1 (BioGRID) [PMID 29395067]; PURG (BioGRID) [PMID 33961781]; PYHIN1 (BioGRID) [PMID 28077445]; RACK1 (IntAct/BioGRID) [PMID 26186194, 28514442, 33961781]; RB1CC1 (BioGRID) [PMID 34226595]; RBM19 (BioGRID) [PMID 33961781]; RBM3 (BioGRID) [PMID 26472337]; RBM39 (BioGRID) [PMID 28302793]; RBM47 (BioGRID) [PMID 33961781]; RBMS1 (BioGRID) [PMID 29395067]; RBMS2 (BioGRID) [PMID 33961781]; RC3H1 (BioGRID) [PMID 23663784, 30209976]; RC3H2 (BioGRID) [PMID 23663784, 30209976]; REXO4 (BioGRID) [PMID 33961781].
ZCCHC3 interacts with RIGI (BioGRID) [PMID 30193849]; RNF151 (BioGRID) [PMID 33961781]; RPL17 (BioGRID) [PMID 33961781]; RPL26 (BioGRID) [PMID 33961781]; RPL31 (BioGRID) [PMID 33961781]; RPL35 (BioGRID) [PMID 33961781]; RPLP0 (BioGRID) [PMID 33961781]; RPN1 (IntAct) [PMID 28877994]; RPRD1B (IntAct) [PMID 28877994]; RPS19 (BioGRID) [PMID 33961781]; RPS2 (BioGRID) [PMID 33961781]; RPS20 (BioGRID) [PMID 34079125]; RPS3A (BioGRID) [PMID 33961781]; RPS6 (BioGRID) [PMID 33961781]; RPS6KA2 (BioGRID) [PMID 31678930]; RPS9 (BioGRID) [PMID 33961781]; RPSA (IntAct) [PMID 28877994]; RRBP1 (IntAct) [PMID 28877994]; RSL1D1 (BioGRID) [PMID 33961781]; RSPRY1 (IntAct) [PMID 28877994]; SAFB (IntAct) [PMID 28877994]; SDC4 (IntAct) [PMID 28877994]; SEC13 (IntAct) [PMID 28877994]; SEC23A (IntAct) [PMID 28877994]; SEC23B (IntAct) [PMID 28877994].
ZCCHC3 interacts with SEC24C (IntAct) [PMID 28877994]; SEH1L (IntAct) [PMID 28877994]; SEMA7A (IntAct) [PMID 28877994]; SEPHS1 (IntAct) [PMID 28877994]; SEPTIN2 (IntAct) [PMID 28877994]; SEPTIN7 (IntAct) [PMID 28877994]; SERBP1 (BioGRID) [PMID 28695742, 34079125]; SERPINH1 (IntAct) [PMID 28877994]; SET (IntAct) [PMID 28877994]; SETD1A (IntAct) [PMID 28877994]; SF1 (IntAct) [PMID 28877994]; SFPQ (IntAct/BioGRID) [PMID 28877994, 35271311]; SGF29 (IntAct) [PMID 28877994]; SGTA (IntAct) [PMID 28877994]; SH3GL1 (IntAct) [PMID 28877994]; SH3KBP1 (IntAct) [PMID 28877994]; SHARPIN (IntAct/BioGRID) [PMID 30561431]; SHKBP1 (IntAct) [PMID 28877994]; SIPA1L3 (IntAct) [PMID 28877994]; SIRT7 (BioGRID) [PMID 22586326]; SLBP (IntAct) [PMID 28877994]; SLC16A11 (IntAct) [PMID 28666119]; SMN1 (IntAct) [PMID 28877994]; SMN2 (IntAct) [PMID 28877994]; SMTN (IntAct) [PMID 28877994].
ZCCHC3 interacts with SNRNP70 (IntAct/BioGRID) [PMID 28877994, 29802200]; SNW1 (IntAct) [PMID 28877994]; SNX9 (IntAct) [PMID 28877994]; SORBS1 (IntAct) [PMID 28877994]; SORBS2 (IntAct) [PMID 28877994]; SPINT1 (IntAct) [PMID 28877994]; SPTAN1 (IntAct) [PMID 28877994]; SPTBN1 (IntAct) [PMID 28877994]; SQSTM1 (IntAct) [PMID 28877994]; SRC (IntAct) [PMID 28877994]; SRRM2 (IntAct) [PMID 28877994]; SRRT (IntAct) [PMID 28877994]; SRSF1 (BioGRID) [PMID 33961781]; SRSF3 (BioGRID) [PMID 33961781]; SRSF5 (BioGRID) [PMID 33961781]; SRSF6 (BioGRID) [PMID 33961781]; SRSF7 (BioGRID) [PMID 33961781]; SSR1 (IntAct) [PMID 28877994]; STAU1 (BioGRID) [PMID 36232890]; STOML2 (IntAct) [PMID 28877994]; STON2 (IntAct) [PMID 28877994]; SURF6 (BioGRID) [PMID 33961781]; SUZ12 (BioGRID) [PMID 27634302]; SWAP70 (BioGRID) [PMID 35831314]; THAP3 (BioGRID) [PMID 33961781].
ZCCHC3 interacts with TIPARP (BioGRID) [PMID 35439318]; TNIP2 (IntAct/BioGRID) [PMID 30561431]; TRA2A (BioGRID) [PMID 26186194]; TRIM25 (BioGRID) [PMID 30193849]; TRIM31 (BioGRID) [PMID 34650049]; TRIM56 (BioGRID) [PMID 29395067]; TRIM67 (BioGRID) [PMID 36215168]; U2AF2 (IntAct/BioGRID) [PMID 28514442, 33961781]; UBR5 (BioGRID) [PMID 31365120]; UFL1 (BioGRID) [PMID 32807901]; USP11 (BioGRID) [PMID 36490346]; WDR46 (BioGRID) [PMID 28514442, 33961781]; WDR5 (BioGRID) [PMID 33022573]; YBX2 (BioGRID) [PMID 33961781]; YTHDF3 (BioGRID) [PMID 29395067]; ZBTB10 (BioGRID) [PMID 30629181]; ZC3H18 (IntAct/BioGRID) [PMID 28514442, 29298432, 33961781]; ZC3HAV1 (BioGRID) [PMID 29395067]; ZNF346 (BioGRID) [PMID 33961781]; ZNF668 (BioGRID) [PMID 33961781]; ZRANB1 (BioGRID) [PMID 35944360].